Phenotype: Eyelid myoclonia seizure
Species: Homo sapiens
Database: Human Phenotype Ontology gene annotations
Description: An eyelid myoclonia seizure is a type of generalized myoclonic seizure which may or may not be associated with loss of awareness.
Identifier: HP:0032678
Parent terms: is a Generalized myoclonic seizure
Child terms with annotated genes: Absence seizure with eyelid myoclonia (2)

Genes with this phenotype in their diseases (6):
- BAIAP2 (BAR/IMD domain containing adaptor protein 2): developmental and epileptic encephalopathy 120 (OMIM:621468, 1/1)
- KCNQ2 (potassium voltage-gated channel subfamily Q member 2): Self-limited infantile epilepsy (ORPHA:306, occasional)
- KCNQ3 (potassium voltage-gated channel subfamily Q member 3): Self-limited infantile epilepsy (ORPHA:306, occasional)
- PRRT2 (proline rich transmembrane protein 2): Self-limited infantile epilepsy (ORPHA:306, occasional)
- SCN2A (sodium voltage-gated channel alpha subunit 2): Self-limited infantile epilepsy (ORPHA:306, occasional)
- SCN8A (sodium voltage-gated channel alpha subunit 8): Self-limited infantile epilepsy (ORPHA:306, occasional)

Further genes annotated to more specific terms (2):
AP2M1 DHFR
